NEK10 (NIMA related kinase 10)
Homo sapiens, KEA3, GTEx.coexp library

Content: genes co-expressed with the kinase across GTEx samples

Co-expressed genes (300):
ROPN1B, EQTN, CATSPER4, DRC5, LYZL4, HSF2BP, PPP3R2, MARCHF11, FAM220A, DEUP1, CFAP210, TMCO2, NUTM1, C11orf65, SSMEM1, SPATA17, LRRC27, CFAP57, SPATA4, IGSF11-AS1, ZBTB20, LINC00301, SAXO1, RSPH6A, TCP11,
FAM81B, TSGA13, PKDREJ, IQUB, TTC21A, CCDC91, APOBEC4, DAB1-AS1, ADAM18, MISFA, PIAS2, MLF1, AARSD1, FBXW5, MCHR2-AS1, CT75, AGBL1-AS1, TTLL13, CATSPERD, DRC1, PRPS1L1, USP29, SPACA1, CCDC110, ABHD1,
COIL, BRAP, DDI1, PDZD9, ARMC3, ZPBP, C1orf56, KIF9, DRG1, CASC16, FAM170A, TSACC, LIAT1, TUBG1, NDUFV2-AS1, SFMBT1, GARIN5A, SOX30, PCSK4, CABYR, ZMYND10, WDR93, LRRIQ3, DYDC1, HSF5,
ART5, PPP1R2B, PLAAT1, CFAP206, EFCAB5, CCDC87, KDM4D, SPATS1, DNAAF8, GTSF1, RIBC2, CT62, DNAI7, IPO5, CIMAP1D, ATP1A4, SUN5, MROH8, CFAP97D1, CIMIP4, PCYT2, DNAAF3, CCDC157, ZPBP2, LINC02901,
ZFAND4, CDKL3, PFN4, VWA3B, SPESP1, RNF32, RNF113B, GRK4, MIR663AHG, LCA5L, CCIN, CFAP276, ATP8B5P, PAPOLB, TBATA, NT5C1B, CALR3, SPINK2, KIF4B, RUVBL2, C4orf17, MROH5, DSCR8, ZC3H11D, KIF2B,
TSBP1, TTLL5, PDHA2, ALKBH7, GGN, TMPRSS12, CFAP77, DYNLRB2, ADAM2, PIH1D2, EFCAB6, ASB17, CCER1, RPL10L, FTMT, DNAJC5G, NRAV, ZNF473, ADAM29, SLCO6A1, TEX30, TEKT3, PGK2, FAM221B, LRTOMT,
PKD2L2, ODAD4, CCDC33, ACRBP, IL13, SPACA7, SPAG6, TCP10L, LRRC52, DDX20, AURKC, ACRV1, CCDC158, MARCHF10, LRRC18, KRT18P55, CHCT1, ERICH6, FHAD1, CCDC89, CCDC63, CFAP46, CATSPERT, CATSPERZ, GK2,
KCNU1, DRC2, SPATA24, MEIOC, AKAP3, CUL3, BOD1L2, COX8C, TTLL10, PPM1J, TULP2, RBMXL2, FBXO24, MCMDC2, CFAP107, YBX2, SAMD15, CATSPERE, SPATA31F1, INCA1, TTC23L, ZMYND12, ZC2HC1C, ROPN1L, CATSPER3,
CCDC62, MORC2-AS1, HDGFL1, NDUFAF3, DRC10, ERICH2, CAGE1, SPATA16, LRRC46, CCDC83, SPAM1, ANKRD7, TMEM225B, BOLL, UBE2U, PRKACG, C16orf95, PHACTR2-AS1, NKAPL, TPD52L3, LINC01304, MAEL, DNAI2, CFAP184, MROH2B,
ODAD2, RGSL1, YPEL1, CCDC197, WDR87, SPATA22, SAXO4, ODF2, SUN3, PIPSL, TSGA10, SEPTIN12, LRRC36, CRAT, FAM217A, RIBC1, ADAD1, ADAM30, CCDC42, TEKT2, SHCBP1L, PHF7, RNF148, LYZL1, FANK1,
NUP210L, OPN5, DAW1, ACR, PABPC3, PLCZ1, LYZL2, LRWD1, ROPN1, OSCP1, KLHL10, SMG7-AS1, C9orf43, TEX56P, TKTL2, RGS22, GARIN1B, C16orf96, ADAM32, DCUN1D1, CFAP53, FNDC11, C1orf94, BTG4, CFAP99,
ACTRT3, WDR62, FAM186B, PRSS54, CCT6B, CCDC136, MORN2, SPATA31G1, LDHC, DRC7, TTC29, GALNTL5, REC114, SPA17, BRDT, SLC9B1, USP2, PCM1, MFF, TEX55, PPM1G, ELP5, CCDC27, GKAP1, AGBL5
